Organism: Candidozyma auris
Source: Gene Ontology annotations
Aspect: biological process
Evidence codes: IEA electronic annotation

Genes annotated directly: acts upstream of or within, IEA (8):
- B9J08_000133
- B9J08_001305
- B9J08_004853
- B9J08_005053
- CJI97_000138
- CJI97_001300
- CJI97_004599
- CJI97_005137

Further genes annotated to more specific terms (64):
- B9J08_000074
- B9J08_000094
- B9J08_000412
- B9J08_000573
- B9J08_000628
- B9J08_000651
- B9J08_000862
- B9J08_001009
- B9J08_001130
- B9J08_001141
- B9J08_001230
- B9J08_001248
- B9J08_001297
- B9J08_001348
- B9J08_001357
- B9J08_001644
- B9J08_001654
- B9J08_001693
- B9J08_001735
- B9J08_001868
- B9J08_001890
- B9J08_001972
- B9J08_002030
- B9J08_002051
- B9J08_002064
- B9J08_002072
- B9J08_002103
- B9J08_002403
- B9J08_002460
- B9J08_002497
- B9J08_002503
- B9J08_002521
- B9J08_002675
- B9J08_002876
- B9J08_003034
- B9J08_003207
- B9J08_003220
- B9J08_003368
- B9J08_003381
- B9J08_003387
- B9J08_003424
- B9J08_003554
- B9J08_003761
- B9J08_003856
- B9J08_003996
- B9J08_004086
- B9J08_004302
- B9J08_004791
- B9J08_004910
- B9J08_004934
- B9J08_004970
- B9J08_005042
- B9J08_005130
- B9J08_005144
- B9J08_005259
- B9J08_005310
- B9J08_005347
- CJI97_002066
- CJI97_003496
- CJI97_003833
- CJI97_004015
- CJI97_004364
- MEC3 (Mec3p)
- RAD51 (recombinase RAD51)

GO term: chromosome organization
A process that is carried out at the cellular level that results in the assembly, arrangement of constituent parts, or disassembly of chromosomes, structures composed of a very long molecule of DNA and associated proteins that carries hereditary information. This term covers covalent modifications at the molecular level as well as spatial relationships among the major components of a chromosome.
Identifier: GO:0051276
Synonyms: chromosome organisation; DNA condensation
Parent terms: is a organelle organization
Child terms with annotated genes: sister chromatid segregation (29); sister chromatid cohesion (9); chromosome condensation (4); telomere organization (11); maintenance of DNA repeat elements (6); kinetochore organization (8); chromosome organization involved in meiotic cell cycle (6); DNA conformation change (3)
